microRNA set: CTD-2165H16.4
Species: Homo sapiens
Database: miEAA, NPInter mature

microRNAs (2):
- hsa-miR-145-3p
- hsa-miR-5195-3p
